# negative regulation of intrinsic apoptotic signaling pathway in response to DNA damage

Organism: Drosophila melanogaster
Source: Gene Ontology annotations
Aspect: biological process
Evidence codes: IMP mutant phenotype

Any process that stops, prevents or reduces the frequency, rate or extent of intrinsic apoptotic signaling pathway in response to DNA damage.

Genes annotated directly (1):
- Corp (Companion of reaper): involved in, IMP PMID:26230084

Further genes annotated to more specific terms (1):
Ubc6

Identifier: GO:1902230
Synonyms: down regulation of intrinsic apoptotic signaling pathway in response to DNA damage; down-regulation of intrinsic apoptotic signaling pathway in response to DNA damage; downregulation of intrinsic apoptotic signaling pathway in response to DNA damage
Parent terms: is a regulation of intrinsic apoptotic signaling pathway in response to DNA damage; is a negative regulation of intrinsic apoptotic signaling pathway
Regulates: negatively regulates intrinsic apoptotic signaling pathway in response to DNA damage
Child terms with annotated genes: negative regulation of intrinsic apoptotic signaling pathway in response to DNA damage by p53 class mediator (2)
